Therapeutic Target Database, clinical trial target

Drugs by highest clinical status
Phase 2: ADP-A2M4; Afamitresgene autoleucel
Phase 1/2: CAR-T cells targeting MAGE-A4 (car-t-cell-therapy)

Function: Not known, though may play a role in embryonal development and tumor transformation or aspects of tumor progression.
Class: Melanoma associated antigen
Synonyms: MAGE4; MAGE-X2 antigen; MAGE-X2; MAGE-41 antigen; MAGE-41; MAGE-4 protein; MAGE-4 antigen; Cancer/testis antigen 1.4; CT1.4
Gene: MAGEA4
Target: Melanoma-associated antigen 4 (MAGEA4)
